Gene set: Spitzoid Melanoma
Species: Homo sapiens
Database: Harmonizome dataset DisGeNET Gene-Disease Associations
Link: https://www.disgenet.org/browser/0/1/0/C3495721
Set type: disease
Association: gene-disease associations curated from genetic association studies
Measurement: genetic association by data aggregation from genome-wide association and other genetic association studies

Genes (14):
- BRAF (B-Raf proto-oncogene, serine/threonine kinase)
- CCND1 (cyclin D1)
- CDKN2A (cyclin dependent kinase inhibitor 2A)
- GNA12 (G protein subunit alpha 12)
- GRN (granulin precursor)
- HRAS (HRas proto-oncogene, GTPase)
- MAP2K7 (mitogen-activated protein kinase kinase 7)
- MAP3K8 (mitogen-activated protein kinase kinase kinase 8)
- MYB (MYB proto-oncogene, transcription factor)
- NES (nestin)
- NRAS (NRAS proto-oncogene, GTPase)
- NTRK1 (neurotrophic receptor tyrosine kinase 1)
- RREB1 (ras responsive element binding protein 1)
- TPM3 (tropomyosin 3)
